Organism: Homo sapiens
Source: DisGeNET, curated associations
Class: Disease or Syndrome

Associated genes (4):
- SGSH (N-sulfoglucosamine sulfohydrolase): score 0.89; CTD, GENOMICS_ENGLAND; 1 papers
- NAGLU (N-acetyl-alpha-glucosaminidase): score 0.85; CTD, GENOMICS_ENGLAND; 1 papers
- HGSNAT (heparan-alpha-glucosaminide N-acetyltransferase): score 0.80; CTD, GENOMICS_ENGLAND; 2 papers
- GNS (glucosamine (N-acetyl)-6-sulfatase): score 0.72; CTD, GENOMICS_ENGLAND; 2 papers

Disease: Mucopolysaccharidosis III
UMLS: C0026706
